regulation of odontogenesis of dentin-containing tooth
Rattus norvegicus, Gene Ontology annotations

Any process that modulates the frequency, rate or extent of the formation and development of teeth, the hard, bony appendages which are borne on the jaws, or on other bones in the walls of the mouth or pharynx of most vertebrates.

Identifier: GO:0042487
Synonyms: regulation of odontogenesis of dentine-containing teeth; regulation of odontogenesis of dentine-containing tooth
Parent terms: is a regulation of odontogenesis
Regulates: regulates odontogenesis of dentin-containing tooth
Child terms with annotated genes: positive regulation of odontogenesis of dentin-containing tooth (4); negative regulation of odontogenesis of dentin-containing tooth (2)
Aspect: biological process
Evidence codes: IEA electronic annotation; ISO sequence orthology

Genes annotated directly (1):
- Apcdd1 (APC down-regulated 1): involved in, IEA; ISO

Genes annotated directly: acts upstream of or within, ISO (8):
Bmp2 Bmp4 Dicer1 Dmrt3 Fgf8 Ift88 Runx2 Wnt10a

Further genes annotated to more specific terms (6):
- Csf1 (colony stimulating factor 1)
- Mir875 (microRNA 875)
- Ngfr (nerve growth factor receptor)
- Prkcb (protein kinase C, beta)
- Rspo2 (R-spondin 2)
- Tnfrsf11b (TNF receptor superfamily member 11B)
